Organism: Homo sapiens
Source: ChEA3 tissue library, hematopoietic
Content: genes co-expressed with the factor in samples of this tissue

Co-expressed genes (300):
SOHLH2, RP11-955H22.4, RP11-617O8.1, CTC-398G3.6, AKAP17BP, DLEC1P1, RP11-416H1.1, PCDHGB7, AMZ2P2, PMEL, BLZF2P, EN2, ZNF600, RP11-494O16.3, DPPA3P1, ELMO2P1, CTD-2342N23.2, RIBC1, HEATR6, RPL21P133, CTD-2272D18.2, KIF27, PHTF1, POGK, RPL7P39,
GMPR2, DOK6, SSR4P1, ICE2P1, TPI1P4, ARL17A, ZNF133, JAM2, AC114755.7, UBE2CP1, MRGPRE, NEK11, COX6CP12, TRIM60P3Y, HMBOX1, RP11-652G5.2, AC005522.6, RPL23AP31, RP11-60E8.4, AC090453.1, PSRC1, RP11-213G2.1, ZNF324, C4orf33, NIPSNAP3B,
DNAJA1P2, CTNNA1, RP11-486O13.5, RNFT1P2, GRIN3A, SCFD2, RP4-635A23.4, RP11-732A19.1, AC093107.7, FGD1, ZNF680, RPS9P1, SH3BGR, EEF1GP3, RP11-27I1.6, OR7E154P, MTPAP, BBS2, RP11-807C20.2, RAB40AL, RFFL, RP11-697N18.1, ZNF280B, LOXHD1, PRR13P2,
KRR1P1, RAP2B, BMP15, GS1-124K5.7, RP11-734E19.1, MOCS1, OR4A5, AC007283.4, CTC-280C13.1, POFUT3, WDR24, YWHAZP8, AF196972.10, CATSPER4, ICE2, CTD-2331H12.5, TEX21P, ZDHHC13, TOX4P1, MAPRE2, TMLHE, SETP1, ZNF725P, NCOR1P2, PRKACB,
ABCF2P2, USP30, OR52T1P, BEX5, ZNF223, SETD9, APOL2, HIPK3, AC079753.5, OR52P1, PJA2, IGSF21, WASHC1, SAP130, MTMR9LP, SPMIP2, BEND7, CENPS-CORT, RP11-395L14.17, RABEPK, MYO5BP1, RP11-413E6.11, CLUHP10, FRMD4B, RNPS1P1,
DLD, C9orf43, ANAPC1, HNRNPCP6, MICOS10P3, BX255923.2, SLC67A1-AS, MLLT3, AC024937.4, RP11-556O9.3, CDK4P1, BGLAP, TMEM35B, SKIC3, LSM5, TEK, OTX1, FAM120A2P, PPP1CB, CPED1, FAM238B, RPSAP14, AC008074.1, VN1R107P, PHLDB2,
AC019185.2, PTCHD3P1, EGFLAM, RP11-141C7.3, RP3-514P16.1, PRPF40B, EIF2A, ZNF763, SYCP1, RP11-1280N14.3, ARF4P3, CGRRF1, ATP6V1G1P7, BTBD18, BRWD3, MAP3K12, AC007000.10, CFAP161, PCDHGA10, IL17B, PARP1P1, HAX1, IMPDH1P10, CASS4, RP11-458F8.1,
RMND1, ABCC12, TMSB4Y, RP3-509L4.3, MOSPD1, LACTB2, CIB3, RP11-75A9.3, HCG9P5, ASB9, MCRS1, CMTM5, PCBD1, CYB561D1, TCAP, CLCNKB, EMCN, DAAM1, RTL8A, SNRPGP14, CYP4A22, RP11-480N24.4, TMEM141, MKRN9P, SOD1P3,
SNRPGP3, DDX27, DYNC2LI1, ZNF835, EIF4HP2, RPL36AP51, BNIP3P5, AC005336.4, MTND1P3, USP18, RAB11FIP3, MRPL48, UBE2E3, CCDC12, RP11-2P2.1, HTR2A, PPP1R11P1, DASS-161H22.6, ARL3, RP11-93K22.1, MTND1P4, CYCSP6, ZNF57, SFR1P1, OR2G1P,
RP11-200A13.3, WBP2P1, RP11-718B12.5, ATP6V1G2-DDX39B, TNNI3K, CRYL1, RHOQP1, RPSAP19, PGLYRP4, GSDMC, NPHS1, PRSS51, TRIM2, RWDD3, MAFIP, COPB1, SPEF2, NPR2, CTD-2649C14.1, RC3H1, RTL8B, ATP5PFP1, LUC7L, USP17L7, QTGAL,
MCOLN1, CFAP68, ABCF1, RP11-85G20.2, TANGO6, ZNF839P1, CTC-451P13.1, NR2E1, KIF7, TOR1AIP2, RP11-332G1.1, NECAB1, PMVK, LRRC75A, ICAM2, MTND1P2, RP11-309P22.1, SERPING1, RPSAP16, CCT6A2P, HBEGF, CTD-2509G16.1, RP11-401N16.2, MTND1P8, CLEC1A,
MYO5BP2, SLC9B1, PNPO, CTB-79E8.3, SYTL3, BEX2, OGFOD2, BRMS1L, AC017083.2, DCPS, CTD-3105H18.16, LYSMD2, RP11-475E11.9, SVOPL, CCDC38, RP11-361M4.1, LCT, RPS12P18, ATP5F1A, ZBTB2, HIGD1AP17, TPT1P7, AC105339.1, HSPA8P5, ZNF396

Transcription factor: CCDC169-SOHLH2 (CCDC169-SOHLH2 readthrough)
